# EPHB3

Organism: Homo sapiens
Source: Harmonizome dataset Kinase Library Tyrosine Kinome Atlas
Set type: kinase
Association: substrate-kinase associations from high-thorughput and low-thoroughput phosphoproteomics data
Measurement: protein expression by mass spectrometry

EPH receptor B3. Ephrin receptors and their ligands, the ephrins, mediate numerous developmental processes, particularly in the nervous system. Based on their structures and sequence relationships, ephrins are divided into the ephrin-A (EFNA) class, which are anchored to the membrane by a glycosylphosphatidylinositol linkage, and the ephrin-B (EFNB) class, which are transmembrane proteins. The Eph family of receptors are divided into two groups based on the similarity of their extracellular domain sequences and their affinities for binding ephrin-A and ephrin-B ligands. Ephrin receptors make up the largest subgroup of the receptor tyrosine kinase (RTK) family. This gene encodes a receptor for ephrin-B family members. [provided by RefSeq, Mar 2010] (NCBI Entrez Gene Database, 2049)

Genes (100):
- CAPN2 (calpain 2)
- ZNF598 (zinc finger protein 598, E3 ubiquitin ligase)
- PTPRB (protein tyrosine phosphatase receptor type B)
- RABL6 (RAB, member RAS oncogene family like 6)
- PRRC2B (proline rich coiled-coil 2B)
- KLC3 (kinesin light chain 3)
- CENPE (centromere protein E)
- SLC39A3 (solute carrier family 39 member 3)
- FHIT (fragile histidine triad diadenosine triphosphatase)
- IFITM2 (interferon induced transmembrane protein 2)
- MAGED2 (MAGE family member D2)
- STING1 (stimulator of interferon response cGAMP interactor 1)
- CMPK1 (cytidine/uridine monophosphate kinase 1)
- THEMIS2 (thymocyte selection associated family member 2)
- SRCIN1 (SRC kinase signaling inhibitor 1)
- ARHGAP30 (Rho GTPase activating protein 30)
- IPO8 (importin 8)
- RPL8 (ribosomal protein L8)
- LSM14B (LSM family member 14B)
- ARRDC3 (arrestin domain containing 3)
- TWF1 (twinfilin actin binding protein 1)
- GREB1 (growth regulating estrogen receptor binding 1)
- KCNN1 (potassium calcium-activated channel subfamily N member 1)
- RABGAP1L (RAB GTPase activating protein 1 like)
- C9orf78 (chromosome 9 open reading frame 78)
- RPS10 (ribosomal protein S10)
- RPS10-NUDT3 (RPS10-NUDT3 readthrough)
- PSMC3 (proteasome 26S subunit, ATPase 3)
- NAALADL2 (N-acetylated alpha-linked acidic dipeptidase like 2)
- DYNC1LI1 (dynein cytoplasmic 1 light intermediate chain 1)
- CALML5 (calmodulin like 5)
- CFAP97 (cilia and flagella associated protein 97)
- GAPT (GRB2 binding adaptor protein, transmembrane)
- GTF2E1 (general transcription factor IIE subunit 1)
- ARHGAP35 (Rho GTPase activating protein 35)
- ARHGEF16 (Rho guanine nucleotide exchange factor 16)
- TRIP11 (thyroid hormone receptor interactor 11)
- SIPA1L1 (signal induced proliferation associated 1 like 1)
- PRRG1 (proline rich and Gla domain 1)
- DYNC1LI2 (dynein cytoplasmic 1 light intermediate chain 2)
- SLC12A5 (solute carrier family 12 member 5)
- CD244 (CD244 molecule)
- NAP1L1 (nucleosome assembly protein 1 like 1)
- GUCY1B1 (guanylate cyclase 1 soluble subunit beta 1)
- SH2D1B (SH2 domain containing 1B)
- ARHGEF40 (Rho guanine nucleotide exchange factor 40)
- KRT9 (keratin 9)
- ZSCAN25 (zinc finger and SCAN domain containing 25)
- CEACAM3 (CEA cell adhesion molecule 3)
- COPB2 (coat protein complex I subunit beta 2)
- LCP2 (lymphocyte cytosolic protein 2)
- SHE (Src homology 2 domain containing E)
- LAX1 (lymphocyte transmembrane adaptor 1)
- GLRB (glycine receptor beta)
- AFG2B (AAA ATPase AFG2B)
- LY6G6F (lymphocyte antigen 6 family member G6F)
- LOC102725035 (leukocyte immunoglobulin-like receptor subfamily B member 3)
- UQCR10 (ubiquinol-cytochrome c reductase, complex III subunit X)
- CNOT9 (CCR4-NOT transcription complex subunit 9)
- LILRB1 (leukocyte immunoglobulin like receptor B1)
- CDK5RAP2 (CDK5 regulatory subunit associated protein 2)
- N4BP3 (NEDD4 binding protein 3)
- CEP89 (centrosomal protein 89)
- GBE1 (1,4-alpha-glucan branching enzyme 1)
- CENPF (centromere protein F)
- FHOD1 (formin homology 2 domain containing 1)
- CRMP1 (collapsin response mediator protein 1)
- PTPRA (protein tyrosine phosphatase receptor type A)
- TES (testin LIM domain protein)
- PTPRH (protein tyrosine phosphatase receptor type H)
- GCHFR (GTP cyclohydrolase I feedback regulator)
- DAPP1 (dual adaptor of phosphotyrosine and 3-phosphoinositides 1)
- ARHGAP5 (Rho GTPase activating protein 5)
- IL1R1 (interleukin 1 receptor type 1)
- C1orf210 (chromosome 1 open reading frame 210)
- UBE2E1 (ubiquitin conjugating enzyme E2 E1)
- UBE2E2 (ubiquitin conjugating enzyme E2 E2)
- UBE2E3 (ubiquitin conjugating enzyme E2 E3)
- PLXDC2 (plexin domain containing 2)
- PSMB4 (proteasome 20S subunit beta 4)
- IKZF3 (IKAROS family zinc finger 3)
- FKBP6 (FKBP prolyl isomerase family member 6 (inactive))
- FPR2 (formyl peptide receptor 2)
- TAMALIN (trafficking regulator and scaffold protein tamalin)
- VPS28 (VPS28 subunit of ESCRT-I)
- RPS29 (ribosomal protein S29)
- MCEMP1 (mast cell expressed membrane protein 1)
- ROS1 (ROS proto-oncogene 1, receptor tyrosine kinase)
- RGS19 (regulator of G protein signaling 19)
- PTPRE (protein tyrosine phosphatase receptor type E)
- PLD1 (phospholipase D1)
- ZCCHC3 (zinc finger CCHC-type containing 3)
- ACOX1 (acyl-CoA oxidase 1)
- PARD6B (par-6 family cell polarity regulator beta)
- PGM1 (phosphoglucomutase 1)
- LST1 (leukocyte specific transcript 1)
- DOK2 (docking protein 2)
- SCAF8 (SR-related CTD associated factor 8)
- C1orf52 (chromosome 1 open reading frame 52)
- CD300LB (CD300 molecule like family member b)
